ATP5C1
Homo sapiens, miEAA, NPInter mature

microRNAs (9):
- hsa-miR-132-3p
- hsa-miR-16-1-3p
- hsa-miR-205-5p
- hsa-miR-212-5p
- hsa-miR-219a-5p
- hsa-miR-30b-3p
- hsa-miR-3129-5p
- hsa-miR-382-5p
- hsa-miR-4782-5p
